Transcription factor: NR5A2 (nuclear receptor subfamily 5 group A member 2)
Species: Homo sapiens
Database: ChEA3 tissue library, cervix
Content: genes co-expressed with the factor in samples of this tissue

Co-expressed genes (300):
DCDC2, RP11-510P12.1, LIN28B, AC092013.1, AC133551.1, TMEM179, OTOL1, BEND4, MKNK2P1, NALF2, RP11-191H23.1, RNASEH1P1, KAAG1, TP53TG3F, SEMA3D, MAGEA4, RP5-1033K19.2, NF1P8, SOX2, HMX1, KLHDC8A, HMGB3P18, RAB39B, AC243734.1, OR8A1,
GRID2, KIF1A, RGS4, MMRN1, TMEM183AP1, CAMKV, CA8, RP11-129H15.1, RP11-536C10.17, GATA4, GABRD, USP44, DEFB134, KISS1R, TP53TG3C, CLUHP4, NF1P10, RP11-364B14.3, GS1-600G8.4, DASS-161H22.6, MRPS36P5, MED15P8, CBLN1, SOX8, ENTREP2,
RP11-47A17.2, TBC1D3P1, RP5-961K14.1, RP11-404K5.1, TP53TG3GP, SYT3, TOX, CYP1D1P, IGHV2OR16-5, GLDC, NLRP4, SLC8A2, KIF5A, RP11-432M8.17, HSPA1B, PALM3, MAGEA10, TMEM88, PPP1R1A, SPMIP2, CUX2, CDRT15P10, ATXN3L, TINAG, ZNF280A,
SNCB, MEIOB, CCT7P2, RP11-15H7.2, SUMO1P1, HCRTR2, SPRY1, CARD18, HOXD1, TUBB4A, KCNH2, OLIG2, NKAIN1P1, C2orf69P1, MLLT10P2, CES5AP1, CCDC63, ZSCAN1, TUBB2B, CLUHP5, RP11-436H11.1, XXBAC-BPG32J3.22, ELOCP18, DRD5P2, NMS,
RP11-261B23.1, ZNF705D, ZNF705G, DUX4L19, PIANP, CACNG7, SCG2, RP11-165D20.1, LRRC53, KIF5C, ADGRG6, PRRT4, PPM1E, CH17-13I23.1, PAX2, SP3P, TGIF2LX, DSCR4, DNAJB1, TRIM48, TP53TG3B, SYN1, GPC4, RP11-81H14.4, ACTG1P22,
MAB21L2, ERHP2, SCAMP5, GTSF1, SRXN1, LDHBP3, PARP1P2, NF1P7, CDH18, KCNQ2, CACNA2D2, MYOZ2, PRR36, RPE65, ARL4A, CTNNA3, GJA3, RP11-763B22.7, ZNF705CP, GPC3, CTD-2319I12.9, AC104073.1, NPPC, HTR6, GNAT3,
ISYNA1, GAP43, RAPGEF2, PNMA8A, SEMA3E, REEP2, EFNB3, UBC, HBQ1, MAGEA2, MAGEA5P, RP11-746M1.2, IGLON5, DPP3P2, FAM90A7, AC009477.7, TRIML1, NEBL, SOCS5P5, TATDN2P3, PCSK1N, RP11-536C10.20, NKX2-5, PANX3, HHIP,
ERBB4, PM20D1, DPYSL5, RNASEH1P2, RARRES2P6, RP1-186E20.1, SLC32A1, LRRC3B, MAGEC1, HMOX1, CT476828.21, CT476828.5, UQCRFS1P3, AKAP6, GNAQP1, RNF128, PHF21B, VAX1, MED12L, LINGO1, PAX3, AC136612.1, ANKRD1, LY6H, PDE4DIPP1,
PHLPP1, CPT1C, RP11-257I8.1, OTX2, ACTL6B, CYP26A1, ADAM2, SOSTDC1, OR8Q1P, MLIP, RP11-178C3.8, NCOR1P3, DRD5, CCDC140, OLFM3, PDZD4, ATP1A3, COL26A1, C2orf72, AC079987.2, MAP3K14, RP11-432M8.12, CLIC4P3, FBLL1, FGFR3P5,
CFAP77, CH507-236L23.2, CH507-338C24.2, AF146191.6, CADM2, APBB2, SCGB3A2, RP11-554D14.2, ZNF849P, CRMP1, DDX11L16, KCNC3, NKAIN1, BTG4, RP11-673C5.1, SLC25A5P7, CNN2, PALD1, ATP5PBP7, ADGRB1, RP11-1134I14.4, NLRP2, FTLP13, HSPA1A, POM121L2,
UCHL1, NR2E1, MGAT3, MRPL9P1, RP11-554D14.4, CELF2, VAX2, REG3G, TRIM49D2, HSP90AA1, OR2H5P, RAB6B, TCF15, LY6G6F, ADAM18, OR2H2, UGT2B27P, CHRNA4, NMBR, MYOD1, DIRAS1, CCDC92B, BARX2, CEND1, FAM169A,
RAP1B, ZFP69B, FOXO1B, ERICH5, FOXG1, RSPH14, ABCB10P3, RPL5P20, EMID1, CNGA4, SKIDA1, GP1BB, CITED1, OR8A2P, TIMCCP1, RP11-655G22.2, EIF4E3, PRAMEF7, GAGE10, NID1, TRIM49C, RP11-704M14.2, DUX4L9, DLGAP3, HSPA8
